# increased heart atrium size

Organism: Mus musculus
Source: Mouse Genome Informatics, Mammalian Phenotype annotations of single-gene genotypes

increased average size of either one or both of the heart atria compared to the average for a particular population

Genes whose perturbation gives this phenotype (26):
- Ace (angiotensin I converting enzyme): Ace<tm7Keb>/Ace<tm7Keb> PMID:15331425
- Adm2 (adrenomedullin 2): Adm2<tm1.1(KOMP)Vlcg>/Adm2<tm1.1(KOMP)Vlcg>
- Casq2 (calsequestrin 2): Casq2<tm1Jse>/Casq2<tm1Jse> PMID:17607358; Casq2<tm2Jse>/Casq2<tm2Jse> PMID:17607358
- Chd2 (chromodomain helicase DNA binding protein 2): Chd2<Gt(RRBO46)Byg>/Chd2<+> PMID:18386809; Chd2<Gt(RRBO46)Byg>/Chd2<Gt(RRBO46)Byg> PMID:18386809
- Cmya5 (cardiomyopathy associated 5): Cmya5<tm1Cap>/Cmya5<tm1Cap> PMID:34037836
- Cox15 (cytochrome c oxidase assembly protein 15): Cox15<tm1.1(KOMP)Vlcg>/Cox15<+>
- Egln1 (egl-9 family hypoxia-inducible factor 1): Egln1<tm1Fong>/Egln1<tm1Fong> PMID:16966370
- Etv6 (ets variant 6): Etv6<em1(IMPC)Rbrc>/Etv6<+>
- Fgf9 (fibroblast growth factor 9): Fgf9<tm1Dor>/Fgf9<tm1Dor> PMID:15621532
- Foxj1 (forkhead box J1): Foxj1<tm1.1(cre/ERT2/GFP)Htg>/Foxj1<tm1.1(cre/ERT2/GFP)Htg> PMID:37158461
- Hras (Hras proto-oncogene, GTPase): Hras<tm2Xbr>/Hras<tm2Xbr> PMID:18483625
- Ift172 (intraflagellar transport 172): Ift172<avc1>/Ift172<avc1> PMID:20511334
- Lbx1 (ladybird homeobox 1): Lbx1<em1Mwil>/Lbx1<em1Mwil> PMID:34906895
- Lmna (lamin A): Lmna<tm2.1Gbon>/Lmna<+> PMID:23575224
- mt-Rnr2 (16S rRNA, mitochondrial): mt-Rnr2<m1Dwa> PMID:11106380
- Myh6 (myosin, heavy polypeptide 6, cardiac muscle, alpha): Myh6<tm2Jse>/Myh6<tm2Jse> PMID:24829265; Myh6<tm3.1Jse>/Myh6<tm3.1Jse> PMID:24829265
- Myl7 (myosin, light polypeptide 7, regulatory): Myl7<tm1(cre)Krc>/Myl7<tm1(cre)Krc> PMID:14573518
- Ncf1 (neutrophil cytosolic factor 1): Ncf1<em1(IMPC)Mbp>/Ncf1<em1(IMPC)Mbp>
- Nos3 (nitric oxide synthase 3, endothelial cell): Nos3<tm1Unc>/Nos3<tm1Unc> PMID:12176963
- Nub1 (negative regulator of ubiquitin-like proteins 1): Nub1<tm1b(EUCOMM)Hmgu>/Nub1<tm1b(EUCOMM)Hmgu>
- Pard3 (par-3 family cell polarity regulator): Pard3<tm1.1Shoh>/Pard3<tm1.1Shoh> PMID:16510507
- Plxnd1 (plexin D1): Plxnd1<tm1Joe>/Plxnd1<tm1Joe> PMID:15239958
- Rbm20 (RNA binding motif protein 20): Rbm20<em3Wguo>/Rbm20<em3Wguo> PMID:35041844; Rbm20<em2Wguo>/Rbm20<em2Wguo> PMID:35394688
- Sbsn (suprabasin): Sbsn<em1(IMPC)Ccpcz>/Sbsn<em1(IMPC)Ccpcz>
- Tnnc1 (troponin C, cardiac/slow skeletal): Tnnc1<tm1.1Jrpi>/Tnnc1<tm1.1Jrpi> PMID:26304555; Tnnc1<tm1.1Jrpi>/Tnnc1<+> PMID:26304555
- Zfpm2 (zinc finger protein, multitype 2): Zfpm2<lil>/Zfpm2<lil> PMID:16103912

Further genes annotated to more specific terms (17):
bd, Carm1, Ctsl, Fbn1, Gata5, Hif3a, Irx4, Klf3, Micu2, Mrgprd, Pikfyve, Pitx2, Prickle1, Raf1, Sema3d, Tcf21, Ttn

Identifier: MP:0008725
Synonyms: enlarged heart atria; enlarged heart atrium; increased cardiac atrium size; increased heart atrial size
Parent terms: is a abnormal heart atrium size
Child terms with annotated genes: increased heart left atrium size (8); increased heart right atrium size (11)
